# TWIST2 (twist family bHLH transcription factor 2)

Organism: Homo sapiens
Source: RegNetwork

Targets (27):
NR2F1, RAP1A, MYB, MEF2C, DKK1, ATM, ITGB1, RBL2, FOS, RUNX2, FN1, PFDN4, AKR1C2, MMP2, GDF15, CDH1, CDH2, CTPS1, F2R, NF1, ILK, CD44, POSTN, ERBB3, SREBF1,
SRPX, ICAM1
